Organism: Homo sapiens
Source: Harmonizome dataset TISSUES Curated Tissue Protein Expression Evidence Scores
Set type: tissue
Association: protein-tissue associations by integrating evidence from manual literature curation
Measurement: association by literature curation

Genes (614):
AAGAB, ABCA11P, ABCB8, ABLIM2, ACAT2, ACSF2, ACTR3B, ADAR, ADCY2, ADGRA2, ADGRV1, AFDN, AFTPH, AGBL4, AGPAT5, AIF1L, ALDH1L1, ALDH4A1, ALDH6A1, AMZ2, ANAPC4, ANKRD28, ANKRD34A, ANKS1B, ANXA6,
ARFGAP2, ARHGAP21, ARHGAP36, ARHGEF28, ARHGEF7, ARL13B, ARNT2, ARPP19, ARPP21, ASIC2, ASPHD2, ATOH8, ATOSB, ATP10B, ATP13A2, ATP13A4, ATP6V1A, ATP6V1B2, ATP8A2, ATXN10, ATXN7L3, B3GALT2, BAIAP3, BCAS1, BCLAF3,
BCORL1, BEGAIN, BEST1, BLMH, BLTP2, BRF2, BRINP3, BRSK2, BTBD10, BTBD7, BTD, BUD13, C14orf132, CA10, CACNB4, CADM2, CADM4, CADPS, CALB1, CALD1, CAMKK1, CAMKK2, CAMTA2, CAP2, CAPZA2,
CARM1, CCAR2, CCDC3, CCDC88A, CCN3, CCNL2, CCSER2, CCT2, CD164, CD99L2, CDC50A, CDIP1, CDK5RAP2, CELF6, CES5A, CFAP91, CHIC1, CHID1, CHMP3, CHRFAM7A, CHRNA7, CINP, CLIC6, CLK1, CNN3,
CNNM3, CNTN1, COMMD1, COPB1, CORO2B, CPE, CPEB4, CRELD1, CRHR2, CRTC1, CSAD, CSTPP1, CUL9, CX3CR1, CYCS, CYFIP2, CYP46A1, DAOA, DAPK1, DBNDD1, DCLK2, DDB1, DDX17, DDX23, DDX41,
DEPDC4, DGKH, DHX29, DMTN, DNAH6, DNAJA1, DNAJA2, DNAJC24, DNER, DNM1L, DOP1A, DPF1, DPYSL5, DRC8, DRD5, EFS, EGLN1, EHD3, EIF2AK1, EIF3F, ELOVL7, ELP3, ELP5, EMC1, EMX2,
ENTPD6, ENTREP2, EPB41L1, EPHA4, ETV4, EXT2, EXTL2, FAAP20, FAM171B, FAM234A, FAM234B, FLI1, FLYWCH1, FMNL2, FN1, FOLH1, FOXJ3, FRA10AC1, FRAS1, FRMD4A, FRMPD4, FUT8, FXYD6, FYRD1, FYTTD1,
GABRA2, GABRG1, GAL3ST4, GALNT17, GAPT, GARNL3, GEM, GK5, GMFB, GNG7, GOLT1B, GON4L, GPBP1, GPI, GPR142, GPR155, GPR183, GPR85, GSDME, GSKIP, GSTM5, GTF3C3, GTPBP10, H2BC18, HACE1,
HADHA, HAX1, HDAC10, HEATR5B, HECTD2, HMGN4, HPCAL4, HS6ST2, HS6ST3, HSP90AB1, HSPA13, HSPBP1, HTR3A, HYDIN, ICE1, IFIT5, IFNGR1, IFRD1, IFT22, IL34, ING2, INTS3, IPO9, ITGA6, ITIH5,
ITM2C, IWS1, JAZF1, JMJD1C, KALRN, KCNAB2, KCNC2, KCNE4, KCNH6, KCTD13, KDSR, KIAA0319L, KIF13B, KIF1A, KIF22, KIF6, KITLG, KLC4, KLF10, KLHL9, KLK7, L3MBTL2, LCP1, LEF1, LGI3,
LHFPL5, LHFPL6, LHX6, LINGO1, LMBR1, LMCD1, LMO3, LOXL1, LPCAT1, LRP2BP, LRRC4B, LRRC4C, LRRC7, LRRC70, LRRN3, LRTM2, LSR, LYPD6, LZTS2, MAD1L1, MAML2, MAMLD1, MAP1LC3A, MAP1S, MAP3K5,
MAP7, MAP7D1, MAP9, MAPK9, MAPRE2, MAT2B, MBD6, MBP, MEF2A, MEIS3, MFSD8, MIB1, MIR3187, MITD1, MKKS, MLANA, MON2, MOSPD2, MPDZ, MPP1, MPP2, MRAP2, MRTFB, MSL3, MTCH2,
MTHFD1, MTMR7, MTMR9, MTRF1, MTURN, MYBBP1A, MYCT1, MYO16, MYO18A, NAP1L6P, NAPB, NARS1, NCOA7, NDNF, NDRG2, NDRG4, NDUFS3, NEGR1, NEIL2, NEK4, NELL1, NELL2, NEMP1, NEUROD6, NFASC,
NFIB, NIM1K, NIPA1, NKPD1, NLK, NOL9, NOVA1, NQO1, NRCAM, NRIP2, NSD2, NSG2, NT5DC1, NTM, NTRK2, NUDT12, NUDT3, NUP93, NWD1, NXPE3, OLA1, OPALIN, OPCML, OTUD5, OTUD6B,
P2RY13, PACSIN1, PAK6, PAPLN, PAQR6, PARP9, PARS2, PCDH19, PCDH9, PCNX4, PCSK2, PDE4DIP, PDE8B, PDIA6, PDP1, PDPR, PDYN, PEG3, PELI3, PEX5L, PGPEP1, PHACTR1, PHC3, PHF2, PHF24,
PHIP, PHLPP2, PHYHIPL, PI4K2A, PI4KAP2, PIAS1, PIGT, PKD1L2, PLCD1, PLCD3, PLD6, PLEKHA5, PLEKHB1, PLEKHH1, PLPPR4, PLS3, PMS2, PNPLA8, PPFIA2, PPIH, PPM1F, PPM1K, PPME1, PPP1R9B, PPP3CA,
PPP4R3B, PRAF2, PRAG1, PRDM10, PREX1, PRICKLE4, PRKAR1B, PRMT9, PSD2, PTER, PTPDC1, PTPN5, PTPRR, PUM1, PWWP3B, PYCR3, QTRT1, RAB14, RAB24, RAB27B, RAB6B, RAD52, RAP1B, RAP2A, RAPGEF4,
RBBP6, RBM25, RBM26, RFC5, RGL2, RGPD8, RGS18, RGS3, RHOT1, RHPN2, RICTOR, RMDN3, RNF111, RNF13, RNF170, RNF20, RNF207, RNF208, RPF1, RPN1, RPS6KC1, RRAGD, RRM2B, RSKR, RSPO3,
RTP5, RUFY2, RXRA, SAMD9L, SARAF, SASS6, SCAMP5, SCN3B, SDHC, SEC22C, SEL1L3, SEMA4F, SEPTIN2, SEPTIN3, SEPTIN4, SESN2, SETD3, SETDB2, SETX, SGIP1, SGSM3, SH3D19, SHISA5, SHOC2, SIAE,
SIRT5, SKIDA1, SLC17A7, SLC22A15, SLC25A23, SLC25A29, SLC26A4, SLC2A3, SLC30A8, SLC35E3, SLC37A3, SLC3A1, SLC4A10, SLC4A8, SLC60A1, SLC7A10, SLCO1C1, SLCO2B1, SLF1, SMARCE1, SMC6, SMN1, SMN2, SMOX, SNAP25,
SNN, SNRPF, SNTG1, SPHKAP, SPIDR, SPIN1, SPOCK2, SRPRA, STIM2, STK25, STKLD1, STMN4, STOX1, STRIP1, STUM, STXBP6, STYK1, SUMO1, SUSD1, SVOP, SYBU, SYNGAP1, SYP, SYT1, SYT11,
SYT3, SYVN1, TACO1, TAFA1, TAFA2, TAX1BP1, TBC1D2, TDRD7, TENM2, TESPA1, TFE3, THY1, TIGD6, TIMM44, TLE5, TLK1, TMED10, TMEFF1, TMEM108, TMEM128, TMEM130, TMEM132C, TMEM132D, TMEM214, TMEM220,
TMEM255A, TMEM41B, TMEM47, TMIE, TMTC3, TNFAIP1, TNRC6B, TNS3, TP53BP2, TPK1, TRMT10B, TRPM3, TSC2, TSPYL2, TTC8, TVP23A, TYW1, TYW1B, UBE2E1, UBP1, UBQLN2, UNC5B, USP12, USP16, USP34,
USP43, USP54, VEZT, VPS37C, VPS8, VWA8, WDR36, WEE1, WFS1, WTAP, WWC3, WWTR1, YAF2, YIPF1, ZBTB33, ZC3H12B, ZCCHC9, ZDHHC8, ZDHHC9, ZFP82, ZMIZ2, ZMYND11, ZMYND8, ZNF138, ZNF180,
ZNF329, ZNF354B, ZNF506, ZNF600, ZNF611, ZNF618, ZNF620, ZNF649, ZNF662, ZNF664, ZNF710, ZNF826P, ZNF839, ZSCAN18

Set: avian pallium
In the anatomy of animals, an avian pallium is the dorsal telencephalon of a bird's brain. Pallium of avian species tend to be relatively large, comprising ~75% of the telencephalic volume. (BRENDA Tissue and Enzyme Source Ontology, BTO_0003399)
